Organism: Homo sapiens
Source: miEAA, NPInter mature

microRNAs (6):
hsa-miR-154-3p, hsa-miR-3167, hsa-miR-376a-3p, hsa-miR-376b-3p, hsa-miR-487a-3p, hsa-miR-876-5p

microRNA set: NONHSAG004785
